# hsa-miR-630

Organism: Homo sapiens
Source: Harmonizome dataset MiRTarBase microRNA Targets
Set type: microRNA
Association: target gene-microRNA associations from low-throughput or high-throughput microRNA targeting studies
Measurement: association by data aggregation

microRNA 630. microRNAs (miRNAs) are short (20-24 nt) non-coding RNAs that are involved in post-transcriptional regulation of gene expression in multicellular organisms by affecting both the stability and translation of mRNAs. miRNAs are transcribed by RNA polymerase II as part of capped and polyadenylated primary transcripts (pri-miRNAs) that can be either protein-coding or non-coding. The primary transcript is cleaved by the Drosha ribonuclease III enzyme to produce an approximately 70-nt stem-loop precursor miRNA (pre-miRNA), which is further cleaved by the cytoplasmic Dicer ribonuclease to generate the mature miRNA and antisense miRNA star (miRNA*) products. The mature miRNA is incorporated into a RNA-induced silencing complex (RISC), which recognizes target mRNAs through imperfect base pairing with the miRNA and most commonly results in translational inhibition or destabilization of the target mRNA. The RefSeq represents the predicted microRNA stem-loop. [provided by RefSeq, Sep 2009] (NCBI Entrez Gene Database, 693215)

Genes (4):
BCL2, BCL2L2, SNAI2, YAP1

Link: http://mirtarbase.mbc.nctu.edu.tw/php/detail.php?mirtid=MIRT005578
